5S class rRNA transcription by RNA polymerase III
Bos taurus, Gene Ontology annotations

The synthesis of 5S ribosomal RNA (rRNA), or an equivalent rRNA, from a DNA template by RNA polymerase III (Pol III), originating at a type 1 RNA polymerase III promoter.

Identifier: GO:0042791
Synonyms: 5S rRNA transcription
Parent terms: is a transcription by RNA polymerase III; is a rRNA transcription
Aspect: biological process
Evidence codes: IBA biological aspect of ancestor

Genes annotated directly (2):
- GTF3C1 (general transcription factor IIIC subunit 1): involved in, IBA
- GTF3C2 (general transcription factor IIIC subunit 2): involved in, IBA
